Relations of Homo sapiens PHOSPHO1 in MSigDB transcription factor motif sets, through Pathway Commons

PHOSPHO1 has its expression controlled by CEBPB; E4F1; GATA1; MEF2A; PAX4; SP1.